Organism: Homo sapiens
Source: DSigDB
Evidence: text mining of abstracts

Genes named with it (9):
- IL10 (interleukin 10): PMID 23628659, 23266095, 23286953, 24534771, 22245539
- PTGS1 (prostaglandin-endoperoxide synthase 1): PMID 22533512, 22408147, 22576231, 21138398, 20840388, 22238292
- CYP2C8 (cytochrome P450 family 2 subfamily C member 8): PMID 21395648, 24615047, 24322170, 22211172, 25041257
- COX8C (cytochrome c oxidase subunit 8C): PMID 22408147, 23757949, 23638669, 20401837, 24959734, 20178131
- HP (haptoglobin): PMID 20636569, 23567050, 22524300, 24635631, 23746590, 23473342
- DSC2 (desmocollin 2): PMID 23072611, 21800710, 24711894, 22359158, 21969742
- TNF (tumor necrosis factor): PMID 20476569, 24504804, 23582791, 24664558, 24664558
- PPT1 (palmitoyl-protein thioesterase 1): PMID 23893986, 22937949, 23746590, 21107196, 23473342, 24664558
- SLC7A1 (solute carrier family 7 member 1): PMID 22342489, 22536538, 20101269, 24246878, 22556387, 20510442

Compound: meloxicam
